Set: ZIDOVUDINE
Species: Homo sapiens
Database: Harmonizome dataset DGIdb Drug Targets 2026
Description: A pyrimidine 2',3'-dideoxyribonucleoside compound having a 3'-azido substituent and thymine as the nucleobase. (Chemical Entities of Biological Interest Ontology, CHEBI_10110)
Link: https://dgidb.org/results?searchType=drug&searchTerms=ZIDOVUDINE
Set type: drug
Association: protein-drug associations by data aggregation and curation
Measurement: association by data aggregation

Genes (25):
SLC22A11, DTYMK, NME1, NME2, ENOSF1, TK1, SLC22A7, SLC28A1, SLC22A6, SLC28A3, POR, ABCC5, SLC22A8, CXCL10, ABCC4, IL10, CYP2E1, PRL, ABCG2, ABCB1, CYP2C9, CYP2C19, CYP1A2, CYP2D6, CYP3A4
